# GAF domain binding

Organism: Sus scrofa
Source: Gene Ontology annotations
Aspect: molecular function
Evidence codes: IEA electronic annotation

Binding to a GAF protein domain.

Genes annotated directly (1):
- AIP (aryl hydrocarbon receptor interacting protein): enables, IEA

Identifier: GO:0036004
Parent terms: is a protein domain specific binding
